Gene list: TG(18:1(11Z)/18:3(6Z,9Z,12Z)/20:5(5Z,8Z,11Z,14Z,17Z))
Species: Homo sapiens
Database: Harmonizome dataset HMDB Metabolites of Enzymes
Link: http://www.hmdb.ca/metabolites/HMDB49425
Set type: metabolite
Association: protein-metabolite associations by manual literature curation
Measurement: association by literature curation

Genes (34):
- APOC3 (apolipoprotein C3)
- DGAT1 (diacylglycerol O-acyltransferase 1)
- LPL (lipoprotein lipase)
- PLB1 (phospholipase B1)
- APOE (apolipoprotein E)
- CD36 (CD36 molecule (CD36 blood group))
- LIPC (lipase C, hepatic type)
- LIPG (lipase G, endothelial type)
- PNLIPRP1 (pancreatic lipase related protein 1)
- MOGAT2 (monoacylglycerol O-acyltransferase 2)
- LIPA (lipase A, lysosomal acid type)
- APOB (apolipoprotein B)
- CPT1A (carnitine palmitoyltransferase 1A)
- MOGAT1 (monoacylglycerol O-acyltransferase 1)
- CPT2 (carnitine palmitoyltransferase 2)
- APOA5 (apolipoprotein A5)
- PNPLA3 (patatin like domain 3, 1-acylglycerol-3-phosphate O-acyltransferase)
- PNLIPRP2 (pancreatic lipase related protein 2 (gene/pseudogene))
- SLC27A1 (solute carrier family 27 member 1)
- CPT1B (carnitine palmitoyltransferase 1B)
- MGLL (monoglyceride lipase)
- DGAT2 (diacylglycerol O-acyltransferase 2)
- CETP (cholesteryl ester transfer protein)
- CEL (carboxyl ester lipase)
- MOGAT3 (monoacylglycerol O-acyltransferase 3)
- MTTP (microsomal triglyceride transfer protein)
- APOA4 (apolipoprotein A4)
- CES1 (carboxylesterase 1)
- PNPLA4 (patatin like domain 4, phospholipase and triacylglycerol lipase)
- APOA1 (apolipoprotein A1)
- PNLIP (pancreatic lipase)
- P4HB (prolyl 4-hydroxylase subunit beta)
- LIPE (lipase E, hormone sensitive type)
- LIPF (lipase F, gastric type)
